Organism: Xenopus tropicalis
Source: Alliance of Genome Resources disease annotations
Evidence codes: IEA electronic annotation

Associated genes (1):
- ddx3x (DEAD-box helicase 3 X-linked): implicated via orthology, IEA based on DED1 (Sce)

Disease: childhood medulloblastoma
Identifier: DOID:3869
Synonyms: childhood medulloblastomas; pediatric medulloblastoma
Parent terms: is a medulloblastoma
